TMEM192
Homo sapiens, miEAA, NPInter mature

microRNAs (7):
hsa-miR-3171, hsa-miR-3161, hsa-miR-369-3p, hsa-miR-3148, hsa-miR-513b-5p, hsa-miR-488-3p, hsa-miR-3163
